REST HL60 HG19
Homo sapiens, ChEA3, ENCODE ChIP-seq library

Content: genes bound by the factor in one ENCODE ChIP-seq experiment

Putative targets (111):
- ACD (ACD shelterin complex subunit and telomerase recruitment factor)
- AGO1 (argonaute RISC component 1)
- ANKS3 (ankyrin repeat and sterile alpha motif domain containing 3)
- ANXA5 (annexin A5)
- ARL4C (ARF like GTPase 4C)
- ATP6V1B2 (ATPase H+ transporting V1 subunit B2)
- B9D1 (B9 domain containing 1)
- BICDL1 (BICD family like cargo adaptor 1)
- BSN (bassoon presynaptic cytomatrix protein)
- C2CD4A (C2 calcium dependent domain containing 4A)
- CCDC6 (coiled-coil domain containing 6)
- CDC5L (cell division cycle 5 like)
- CDH22 (cadherin 22)
- CHRNB2 (cholinergic receptor nicotinic beta 2 subunit)
- CIAO2A (cytosolic iron-sulfur assembly component 2A)
- CNTNAP5 (contactin associated protein family member 5)
- COQ2 (coenzyme Q2, polyprenyltransferase)
- CPNE4 (copine 4)
- CREG2 (cellular repressor of E1A stimulated genes 2)
- CYB5R4 (cytochrome b5 reductase 4)
- DENND1A (DENN domain containing 1A)
- DNAJB11 (DnaJ heat shock protein family (Hsp40) member B11)
- DNTTIP2 (deoxynucleotidyltransferase terminal interacting protein 2)
- EGR4 (early growth response 4)
- ELOVL2 (ELOVL fatty acid elongase 2)
- EXOSC3 (exosome component 3)
- FGF12 (fibroblast growth factor 12)
- FOXN4 (forkhead box N4)
- FSTL5 (follistatin like 5)
- GAD2 (glutamate decarboxylase 2)
- GALNT9 (polypeptide N-acetylgalactosaminyltransferase 9)
- GCAT (glycine C-acetyltransferase)
- GDF6 (growth differentiation factor 6)
- GLRA1 (glycine receptor alpha 1)
- GPR6 (G protein-coupled receptor 6)
- GPRIN1 (G protein regulated inducer of neurite outgrowth 1)
- GRIA2 (glutamate ionotropic receptor AMPA type subunit 2)
- HNRNPD (heterogeneous nuclear ribonucleoprotein D)
- HPCA (hippocalcin)
- HPCAL4 (hippocalcin like 4)
- KCNH6 (potassium voltage-gated channel subfamily H member 6)
- KCNJ6 (potassium inwardly rectifying channel subfamily J member 6)
- KCNK3 (potassium two pore domain channel subfamily K member 3)
- KIAA0319L (KIAA0319 like)
- KRT10 (keratin 10)
- LETMD1 (LETM1 domain containing 1)
- LGR5 (leucine rich repeat containing G protein-coupled receptor 5)
- LHX3 (LIM homeobox 3)
- LRRC24 (leucine rich repeat containing 24)
- MAPK8IP1 (mitogen-activated protein kinase 8 interacting protein 1)
- MCEE (methylmalonyl-CoA epimerase)
- MEFV (MEFV innate immunity regulator, pyrin)
- MIR124-2 (microRNA 124-2)
- MIR212 (microRNA 212)
- MPHOSPH10 (M-phase phosphoprotein 10)
- NELFA (negative elongation factor complex member A)
- NENF (neudesin neurotrophic factor)
- NPPA (natriuretic peptide A)
- NR6A1 (nuclear receptor subfamily 6 group A member 1)
- NSG2 (neuronal vesicle trafficking associated 2)
- NTPCR (nucleoside-triphosphatase, cancer-related)
- NXPH1 (neurexophilin 1)
- OGDHL (oxoglutarate dehydrogenase L)
- OSTM1 (osteoclastogenesis associated transmembrane protein 1)
- PAQR4 (progestin and adipoQ receptor family member 4)
- PARD6A (par-6 family cell polarity regulator alpha)
- PAX5 (paired box 5)
- PAXBP1-AS1 (PAXBP1 antisense RNA 1)
- PLA2G4C (phospholipase A2 group IVC)
- POLR2B (RNA polymerase II subunit B)
- PPM1E (protein phosphatase, Mg2+/Mn2+ dependent 1E)
- PPME1 (protein phosphatase methylesterase 1)
- PRLHR (prolactin releasing hormone receptor)
- PTPRN2 (protein tyrosine phosphatase receptor type N2)
- RARS1 (arginyl-tRNA synthetase 1)
- RUNDC3A (RUN domain containing 3A)
- RYR1 (ryanodine receptor 1)
- SAP30 (Sin3A associated protein 30)
- SCRT1 (scratch family transcriptional repressor 1)
- SLC25A13 (solute carrier family 25 member 13)
- SLC36A4 (solute carrier family 36 member 4)
- SLC38A12 (solute carrier family 38 member 12)
- SLC38A6 (solute carrier family 38 member 6)
- SLC8A2 (solute carrier family 8 member A2)
- SMPD3 (sphingomyelin phosphodiesterase 3)
- STXBP5L (syntaxin binding protein 5L)
- SVOP (SV2 related protein)
- SYN1 (synapsin I)
- SYNDIG1L (synapse differentiation inducing 1 like)
- SYNJ1 (synaptojanin 1)
- SYP (synaptophysin)
- TAGAP (T cell activation RhoGTPase activating protein)
- TAOK3 (TAO kinase 3)
- TBCCD1 (TBCC domain containing 1)
- TMEM198 (transmembrane protein 198)
- TPH2 (tryptophan hydroxylase 2)
- TRMT5 (tRNA methyltransferase 5)
- TRMT61A (tRNA methyltransferase 61A)
- TTC17 (tetratricopeptide repeat domain 17)
- TTC9B (tetratricopeptide repeat domain 9B)
- TUBGCP4 (tubulin gamma complex component 4)
- UBE2D1 (ubiquitin conjugating enzyme E2 D1)
- UNC13A (unc-13 homolog A)
- VIP (vasoactive intestinal peptide)
- VSIG10L (V-set and immunoglobulin domain containing 10 like)
- VSTM2A (V-set and transmembrane domain containing 2A)
- VTI1A (vesicle transport through interaction with t-SNAREs 1A)
- VTRNA1-1 (vault RNA 1-1)
- VTRNA1-3 (vault RNA 1-3)
- ZNF326 (zinc finger protein 326)
- ZNF79 (zinc finger protein 79)
